# GOBP_METANEPHROS_DEVELOPMENT

Organism: Homo sapiens
Source: MSigDB 2026.2.Hs, GO biological process

metanephros development

Members (69):
- PAX8 (paired box 8)
- IRX1 (iroquois homeobox 1)
- AGTR2 (angiotensin II receptor type 2)
- RET (ret proto-oncogene)
- SIX1 (SIX homeobox 1)
- NIPBL (NIPBL cohesin loading factor)
- SMAD4 (SMAD family member 4)
- TCF21 (transcription factor 21)
- SMO (smoothened, frizzled class receptor)
- HES1 (hes family bHLH transcription factor 1)
- SOX8 (SRY-box transcription factor 8)
- EGR1 (early growth response 1)
- MYC (MYC proto-oncogene, bHLH transcription factor)
- UMOD (uromodulin)
- ACAT1 (acetyl-CoA acetyltransferase 1)
- CALB1 (calbindin 1)
- LIF (LIF interleukin 6 family cytokine)
- PTCH1 (patched 1)
- STAT1 (signal transducer and activator of transcription 1)
- GREM1 (gremlin 1, DAN family BMP antagonist)
- OSR1 (odd-skipped related transcription factor 1)
- SLC22A1 (solute carrier family 22 member 1)
- BMP4 (bone morphogenetic protein 4)
- BASP1 (brain abundant membrane attached signal protein 1)
- WT1 (WT1 transcription factor)
- CD34 (CD34 molecule)
- PDGFB (platelet derived growth factor subunit B)
- AQP2 (aquaporin 2)
- SIX2 (SIX homeobox 2)
- ROBO2 (roundabout guidance receptor 2)
- NF1 (neurofibromin 1)
- LHX1 (LIM homeobox 1)
- CITED1 (Cbp/p300 interacting transactivator with ED-rich tail 1)
- ADIPOQ (adiponectin, C1Q and collagen domain containing)
- WNT7B (Wnt family member 7B)
- SLC22A6 (solute carrier family 22 member 6)
- AQP1 (aquaporin 1 (Colton blood group))
- ID3 (inhibitor of DNA binding 3)
- FGF8 (fibroblast growth factor 8)
- IRX2 (iroquois homeobox 2)
- SHH (sonic hedgehog signaling molecule)
- POU3F3 (POU class 3 homeobox 3)
- FGF10 (fibroblast growth factor 10)
- PAX2 (paired box 2)
- FOXD1 (forkhead box D1)
- PKD1 (polycystin 1, transient receptor potential channel interacting)
- PKD2 (polycystin 2, transient receptor potential cation channel)
- WNT4 (Wnt family member 4)
- SOX9 (SRY-box transcription factor 9)
- SIX4 (SIX homeobox 4)
- SALL1 (spalt like transcription factor 1)
- PDGFRA (platelet derived growth factor receptor alpha)
- LGR4 (leucine rich repeat containing G protein-coupled receptor 4)
- NPHS2 (NPHS2 stomatin family member, podocin)
- IRX3 (iroquois homeobox 3)
- FBN1 (fibrillin 1)
- FOXJ1 (forkhead box J1)
- OSR2 (odd-skipped related transciption factor 2)
- BMP7 (bone morphogenetic protein 7)
- GDNF (glial cell derived neurotrophic factor)
- HES5 (hes family bHLH transcription factor 5)
- PDGFRB (platelet derived growth factor receptor beta)
- KIF26B (kinesin family member 26B)
- PDGFA (platelet derived growth factor subunit A)
- SOX17 (SRY-box transcription factor 17)
- NKX3-1 (NK3 homeobox 1)
- GDF6 (growth differentiation factor 6)
- CTSH (cathepsin H)
- TFAP2B (transcription factor AP-2 beta)

Exact source: GO:0001656
